ESCRT II complex
Rattus norvegicus, Gene Ontology annotations

An endosomal sorting complex required for transport and functions downstream of ESCRT I complex. It consists of the class E vacuolar protein sorting (Vps) proteins and is required for the membrane recruitment of ESCRT III complex and binds to ubiquitinated cargoes.

Identifier: GO:0000814
Parent terms: is a ESCRT complex; is a membrane protein complex; part of endosome membrane
Aspect: cellular component
Evidence codes: IBA biological aspect of ancestor; IEA electronic annotation; ISO sequence orthology

Genes annotated directly (3):
- Snf8 (SNF8 subunit of ESCRT-II): part of, IEA; IBA; ISO
- Vps25 (vacuolar protein sorting 25 homolog): part of, IEA; IBA; ISO
- Vps36 (vacuolar protein sorting 36 homolog): part of, IEA; IBA; ISO
